Cholecystolithiasis
Homo sapiens, Harmonizome dataset DisGeNET Gene-Disease Associations

Link: https://www.disgenet.org/browser/0/1/0/C0947622
Set type: disease
Association: gene-disease associations curated from genetic association studies
Measurement: genetic association by data aggregation from genome-wide association and other genetic association studies

Genes (145):
ABCB11, ABCB4, ABCC2, ABCC3, ABCG2, ABCG5, ABCG8, ACAT2, ADCYAP1, ADIPOQ, ADRB3, ALB, APC, APEX1, APOB, APOBEC1, APOE, AR, ATP11A, BAZ2B, BMF, CA10, CAT, CCK, CCKAR,
CCL28, CCR5, CD36, CDK4, CETP, CHD1L, CLDN2, CLDN3, CLIC1, CR1, CRP, CXCL16, CYP17A1, CYP7A1, DACH1, DPEP1, EGF, EGFR, ESR1, FABP6, FEN1, FGF19, FGFR4, FMO3, FRMD4A,
G6PD, GNA14, GPER1, GPX1, GPX3, GSTK1, GUSB, HIF1A, HMCN1, HMGB1, HMGCR, HNF4A, IFIH1, IL10, IL13, IL1B, IL1RN, IL6, KRT18, L3MBTL4, LCN2, LDLR, LEP, LEPR, LOC101060233,
MAP3K8, MBNL1, MMP2, MMP9, MUC1, MUC2, MUC5AC, MYO10, MYPN, NPC1L1, NR1H3, NR1H4, OGG1, OPN1MW, OPN1MW2, OR10A4, PLA2G10, PLA2G2A, PLEK2, PNPLA3, POT1, PPARG, PPARGC1A, PPARGC1B, PTGS2,
RBP4, RETN, RPL4, SCT, SERPINA1, SERPINB5, SGCZ, SH2D4B, SLC10A1, SLC10A2, SLC11A1, SLC35A2, SLC51B, SLCO1A2, SLCO1B1, SLCO6A1, SMUG1, SOD1, SORT1, SPINK1, SPP1, SST, STX12, SULT1E1, TANC1,
TGFB1, TLR4, TMEM114, TNC, TNF, UGGT1, UGT1A1, UGT1A10, UGT1A3, UGT1A4, UGT1A5, UGT1A6, UGT1A7, UGT1A8, UGT1A9, UVRAG, VIPR1, XPC, XPR1, ZNF28
